Compound: ML214 Analog
Species: Homo sapiens
Database: Probes & Drugs

Targets (10):
- ALDH1A1 (aldehyde dehydrogenase 1 family member A1): biochemical pActivity 4.7
- MITF (melanocyte inducing transcription factor): cellular pActivity 4.84
- RORC (RAR related orphan receptor C): biochemical pActivity 5.07
- MAPT (microtubule associated protein tau): biochemical pActivity 5.1
- HTT (huntingtin): biochemical pActivity 5.95
- LMNA (lamin A/C): biochemical pActivity 4.85
- AGTR1 (angiotensin II receptor type 1): biochemical pActivity 5.65
- TGR: biochemical pActivity 6.1
- NPSR1 (neuropeptide S receptor 1): biochemical pActivity 5.4
- TLR9 (toll like receptor 9): cellular pActivity 5.49
